# Abnormality of the ischium (HP:0003174)

Organism: Homo sapiens
Source: Enrichr library Human Phenotype Ontology
Set type: genes associated with a phenotype
Resource: http://www.human-phenotype-ontology.org/

Genes (9):
LIFR, INPPL1, KAT6B, ABCC9, COL11A1, COL2A1, COL11A2, TRIP11, TBX15
